# zoledronate pharmacodynamics pathway

Organism: Rattus norvegicus
Source: Rat Genome Database Pathway Ontology annotations
Evidence codes: ISO sequence orthology

The pathway of zoledronate-target interaction and of the biochemical or physiological responses to drug. Zoledronate is a nitrogenous bisphosphonate drug used to treat bone diseases. Genetic variations can cause differences in the response of the organism to the drug.

Genes annotated directly: ISO from SMPDB (22):
- Mvk (mevalonate kinase)
- Hsd17b7 (hydroxysteroid (17-beta) dehydrogenase 7)
- Sc5d (sterol-C5-desaturase)
- Tm7sf2 (transmembrane 7 superfamily member 2)
- Ggps1 (geranylgeranyl diphosphate synthase 1)
- Msmo1 (methylsterol monooxygenase 1)
- Hmgcs1 (3-hydroxy-3-methylglutaryl-CoA synthase 1)
- Idi1 (isopentenyl-diphosphate delta isomerase 1)
- Lipa (lipase A, lysosomal acid type)
- Lss (lanosterol synthase)
- Fdft1 (farnesyl diphosphate farnesyl transferase 1)
- Dhcr24 (24-dehydrocholesterol reductase)
- Cyp51 (cytochrome P450, family 51)
- Nsdhl (NAD(P) dependent 3-beta-hydroxysteroid dehydrogenase NSDHL)
- Mvd (mevalonate diphosphate decarboxylase)
- Ebp (EBP, cholestenol delta-isomerase)
- Hmgcr (3-hydroxy-3-methylglutaryl-CoA reductase)
- Sqle (squalene epoxidase)
- Soat1 (sterol O-acyltransferase 1)
- Pmvk (phosphomevalonate kinase)
- Fdps (farnesyl diphosphate synthase)
- Acat2 (acetyl-CoA acetyltransferase 2)

Identifier: PW:0002270
Parent terms: is a zoledronate drug pathway
